# positive regulation of mammary gland epithelial cell proliferation

Organism: Sus scrofa
Source: Gene Ontology annotations
Aspect: biological process
Evidence codes: IEA electronic annotation

Any process that activates or increases the rate or extent of mammary gland epithelial cell proliferation.

Genes annotated directly (2):
- RTN4 (reticulon 4): involved in, IEA
- ZNF703 (zinc finger protein 703): involved in, IEA

Identifier: GO:0033601
Synonyms: up regulation of mammary gland epithelial cell proliferation; up-regulation of mammary gland epithelial cell proliferation; upregulation of mammary gland epithelial cell proliferation
Parent terms: is a regulation of mammary gland epithelial cell proliferation; is a positive regulation of epithelial cell proliferation; is a positive regulation of developmental process; is a positive regulation of multicellular organismal process
Regulates: positively regulates mammary gland epithelial cell proliferation
